RING1 (ring finger protein 1) (part 2 of 4)
Homo sapiens, TFLink, small- and large-scale evidence

Targets, continued:
ECHDC1, ECHDC2, ECHDC3, ECI2, ECM1, ECPAS, ECRG4, ECSCR, ECSIT, ECT2, EDAR, EDARADD, EDC3, EDC4, EDDM13, EDDM3A, EDDM3B, EDEM1, EDEM3, EDF1, EDIL3, EDN1, EDN3, EDNRB, EDRF1,
EEA1, EED, EEF1A1, EEF1A2, EEF1AKMT2, EEF1AKMT3, EEF1AKMT4, EEF1AKMT4-ECE2, EEF1B2, EEF1D, EEF1E1, EEF1E1-BLOC1S5, EEF1G, EEF2, EEF2K, EEF2KMT, EEFSEC, EEIG1, EEIG2, EEPD1, EFCAB10, EFCAB11, EFCAB12, EFCAB13, EFCAB6,
EFCAB7, EFEMP1, EFEMP2, EFHB, EFHC1, EFHD1, EFHD2, EFL1, EFNA1, EFNA2, EFNA4, EFNA5, EFNB2, EFR3A, EFR3B, EFS, EFTUD2, EGFL8, EGFLAM, EGFR, EGLN1, EGLN2, EGLN3, EGR1, EGR2,
EGR3, EHBP1, EHBP1L1, EHD1, EHD2, EHHADH, EHMT1, EHMT2, EI24, EID1, EID2B, EIF1, EIF1AD, EIF1B, EIF2AK1, EIF2AK2, EIF2AK3, EIF2AK4, EIF2B1, EIF2B2, EIF2B3, EIF2B4, EIF2B5, EIF2D, EIF2S1,
EIF2S3B, EIF3B, EIF3D, EIF3E, EIF3F, EIF3G, EIF3H, EIF3I, EIF3J, EIF3K, EIF3L, EIF3M, EIF4A1, EIF4A2, EIF4A3, EIF4B, EIF4E, EIF4E1B, EIF4E2, EIF4E3, EIF4EBP2, EIF4EBP3, EIF4ENIF1, EIF4G1, EIF4G2,
EIF4G3, EIF4H, EIF5, EIF5A2, EIF5B, EIF6, EIPR1, ELAC2, ELANE, ELAPOR1, ELAPOR2, ELAVL1, ELAVL2, ELAVL4, ELF1, ELF2, ELF3, ELF4, ELF5, ELFN2, ELK1, ELK3, ELK4, ELL, ELL2,
ELL3, ELMO1, ELMO2, ELMO3, ELMOD1, ELMOD2, ELMOD3, ELN, ELOA, ELOA3DP, ELOC, ELOF1, ELOVL1, ELOVL2, ELOVL3, ELOVL5, ELP1, ELP2, ELP3, ELP4, ELP5, EMB, EMC1, EMC10, EMC2,
EMC3, EMC4, EMC6, EMC7, EMC8, EMC9, EMD, EME1, EME2, EMG1, EMID1, EMILIN2, EMILIN3, EML1, EML2, EML3, EML4, EML5, EML6, EMP1, EMP2, EMP3, EMSY, EMX1, EMX2,
ENAH, ENDOD1, ENDOU, ENDOV, ENG, ENGASE, ENHO, ENKUR, ENO1, ENO2, ENO3, ENO4, ENOPH1, ENOSF1, ENOX1, ENPEP, ENPP1, ENPP2, ENPP4, ENPP5, ENSA, ENTHD1, ENTPD1, ENTPD2, ENTPD3,
ENTPD4, ENTPD5, ENTPD7, ENTPD8, ENTR1, ENTREP1, ENTREP2, ENTREP3, ENY2, EOGT, EP300, EP400, EP400P1, EPAS1, EPB41, EPB41L1, EPB41L2, EPB41L3, EPB41L4A, EPB41L4B, EPB41L5, EPB42, EPC1, EPC2, EPCAM,
EPCIP, EPDR1, EPHA1, EPHA10, EPHA2, EPHA4, EPHA7, EPHA8, EPHB1, EPHB2, EPHB3, EPHB4, EPHB6, EPHX1, EPHX2, EPHX4, EPM2A, EPM2AIP1, EPN1, EPN2, EPN3, EPO, EPOR, EPRS1, EPS15,
EPS15L1, EPS8, EPS8L1, EPS8L2, EPS8L3, EPSTI1, ERAL1, ERAP1, ERBB2, ERBB3, ERBIN, ERC1, ERCC1, ERCC2, ERCC3, ERCC4, ERCC5, ERCC6, ERCC6L2, ERCC8, EREG, ERF, ERG, ERG28, ERGIC1,
ERGIC3, ERH, ERI1, ERI2, ERI3, ERICH1, ERICH3, ERICH4, ERICH5, ERICH6, ERICH6B, ERLEC1, ERLIN1, ERLIN2, ERMAP, ERMARD, ERN1, ERO1A, ERP29, ERP44, ERRFI1, ERV3-1, ERVK3-1, ERVW-1, ESAM,
ESCO1, ESCO2, ESD, ESF1, ESPL1, ESPN, ESPNL, ESR2, ESRP1, ESRP2, ESRRA, ESRRB, ESRRG, ESYT1, ESYT2, ESYT3, ETAA1, ETF1, ETFA, ETFB, ETFDH, ETFRF1, ETNK1, ETNK2, ETNPPL,
ETS1, ETS2, ETV1, ETV2, ETV4, ETV5, ETV6, EVA1A, EVA1B, EVA1C, EVC, EVC2, EVI5, EVI5L, EVL, EVPLL, EVX2, EWSR1, EXD1, EXD2, EXD3, EXO1, EXOC1, EXOC2, EXOC3,
EXOC3L2, EXOC4, EXOC5, EXOC6, EXOC6B, EXOC7, EXOC8, EXOG, EXOSC1, EXOSC10, EXOSC2, EXOSC3, EXOSC4, EXOSC5, EXOSC6, EXOSC7, EXOSC8, EXOSC9, EXPH5, EXT1, EXT2, EXTL1, EXTL3, EYA1, EYA2,
EYA3, EZH1, EZH2, EZR, F11R, F13A1, F2, F2R, F2RL2, F3, F5, FA2H, FAABTP, FAAH, FAAP100, FAAP20, FAAP24, FABP1, FABP5, FABP6, FADS1, FADS2, FADS3, FADS6, FAF1,
FAF2, FAH, FAHD1, FAHD2A, FAHD2B, FAIM2, FAM107B, FAM110A, FAM110C, FAM111A, FAM111B, FAM114A1, FAM114A2, FAM117A, FAM117B, FAM120A, FAM120A2P, FAM120AOS, FAM120B, FAM124A, FAM124B, FAM131A, FAM131B, FAM131C, FAM133B,
FAM135A, FAM135B, FAM13A, FAM13B, FAM13C, FAM149A, FAM149B1, FAM151B, FAM153A, FAM153B, FAM161A, FAM161B, FAM162A, FAM163A, FAM167A, FAM168A, FAM169A, FAM170B, FAM171A1, FAM171B, FAM174B, FAM174C, FAM177A1, FAM178B, FAM180A,
FAM181A, FAM181B, FAM182B, FAM184A, FAM185A, FAM186B, FAM187A, FAM187B, FAM193A, FAM193B, FAM194C, FAM204A, FAM20A, FAM20B, FAM20C, FAM217A, FAM217B, FAM219A, FAM219B, FAM221A, FAM221B, FAM222A, FAM222B, FAM227A, FAM227B,
FAM228A, FAM228B, FAM229B, FAM234A, FAM237A, FAM237B, FAM240B, FAM241B, FAM24B, FAM25A, FAM25C, FAM25G, FAM3B, FAM3C, FAM3D, FAM43A, FAM47A, FAM47E, FAM50B, FAM53A, FAM53B, FAM53C, FAM76A, FAM76B, FAM78B,
FAM81A, FAM86C1P, FAM89A, FAM89B, FAM8A1, FAM91A1, FAM9B, FAN1, FANCA, FANCB, FANCC, FANCD2, FANCD2OS, FANCE, FANCG, FANCI, FANCL, FANCM, FANK1, FAR1, FARP1, FARP2, FASN, FASTK, FASTKD1,
FASTKD2, FASTKD3, FASTKD4, FAT1, FAT3, FAXC, FAXDC2, FBF1, FBH1, FBLIM1, FBLL1, FBLN1, FBLN2, FBLN5, FBLN7, FBN1, FBN2, FBN3, FBRS, FBRSL1, FBXL12, FBXL13, FBXL14, FBXL15, FBXL16,
FBXL17, FBXL18, FBXL19, FBXL2, FBXL20, FBXL22, FBXL3, FBXL5, FBXL6, FBXL7, FBXL8, FBXL9P, FBXO10, FBXO11, FBXO15, FBXO17, FBXO2, FBXO21, FBXO22, FBXO24, FBXO25, FBXO27, FBXO28, FBXO3, FBXO30,
FBXO31, FBXO32, FBXO33, FBXO34, FBXO36, FBXO38, FBXO39, FBXO4, FBXO41, FBXO42, FBXO43, FBXO44, FBXO45, FBXO46, FBXO47, FBXO6, FBXO9, FBXW11, FBXW2, FBXW4, FBXW7, FBXW8, FBXW9, FCAMR, FCER1G,
FCF1, FCGR1A, FCGR2A, FCGR3A, FCGR3B, FCGRT, FCHO1, FCHO2, FCHSD1, FCHSD2, FCMR, FCN1, FCRL1, FCRL3, FCRL4, FCRL6, FCSK, FDFT1, FDPS, FDX1, FDX2, FDXACB1, FDXR, FEM1B, FEN1,
FER1L5, FERMT1, FERMT2, FERMT3, FES, FETUB, FEZ1, FEZ2, FEZF2, FFAR2, FFAR3, FGD3, FGD5, FGD6, FGF1, FGF10, FGF11, FGF12, FGF18, FGF19, FGF20, FGF22, FGF5, FGF6, FGF8,
FGF9, FGFBP2, FGFBP3, FGFR1, FGFR1OP2, FGFR2, FGFR3, FGFR4, FGFRL1, FGGY, FGL1, FGL2, FH, FHAD1, FHIP1B, FHIP2A, FHIP2B, FHL1, FHL2, FHL3, FHOD1, FHOD3, FIBCD1, FICD, FIG4,
FIGN, FIGNL1, FIGNL2, FILIP1L, FIP1L1, FIRRM, FIS1, FITM2, FIZ1, FJX1, FKBP10, FKBP11, FKBP14, FKBP15, FKBP1A, FKBP1B, FKBP3, FKBP4, FKBP5, FKBP6, FKBP7, FKBP8, FKBP9, FKBPL, FKRP,
FKSG49, FKTN, FLACC1, FLAD1, FLCN, FLI1, FLII, FLNA, FLNB, FLOT2, FLRT2, FLRT3, FLT1, FLT3, FLT3LG, FLT4, FLVCR1, FLVCR2, FLYWCH1, FLYWCH2, FMC1, FMN1, FMN2, FMNL1, FMNL2,
FMNL3, FMO1, FMO5, FMOD, FN1, FN3K, FN3KRP, FNBP1, FNBP1L, FNDC1, FNDC10, FNDC11, FNDC3A, FNDC3B, FNDC4, FNDC5, FNIP1, FNIP2, FNTA, FNTB, FOCAD, FOLH1, FOLR1, FOLR3, FOS,
FOSB, FOSL1, FOSL2, FOXA1, FOXB1, FOXB2, FOXD1, FOXD4L4, FOXD4L5, FOXE1, FOXG1, FOXH1, FOXI1, FOXI3, FOXJ1, FOXJ2, FOXJ3, FOXK1, FOXK2, FOXL2, FOXL2NB, FOXM1, FOXN1, FOXN2, FOXN3,
FOXN4, FOXO1, FOXO3, FOXO4, FOXP1, FOXP2, FOXP4, FOXQ1, FOXR1, FOXRED1, FOXRED2, FOXS1, FPGS, FPGT, FRA10AC1, FRAS1, FRAT1, FRAT2, FREM1, FRMD1, FRMD3, FRMD4A, FRMD4B, FRMD5, FRMD6,
FRMD8, FRMPD1, FRMPD2, FRRS1, FRRS1L, FRS2, FRS3, FRY, FRYL, FRZB, FSAF1, FSCN1, FSCN3, FSD1, FSD1L, FSIP1, FSIP2, FST, FSTL3, FSTL4, FSTL5, FTCD, FTCDNL1, FTH1, FTMT,
FTO, FTSJ1, FTSJ3, FUBP1, FUBP3, FUCA1, FUCA2, FURIN, FUS, FUT1, FUT3, FUT4, FUT5, FUT6, FUT7, FUT8, FUZ, FXN, FXR1, FXR2, FXYD2, FXYD3, FXYD4, FXYD5, FXYD6,
FXYD7, FYB1, FYB2, FYCO1, FYN, FYRD1, FYTTD1, FZD3, FZD4, FZD6, FZD8, FZD9, FZR1, G0S2, G2E3, G3BP1, G3BP2, G6PC3, GAA, GAB1, GAB2, GAB4, GABARAP, GABARAPL2, GABBR1,
GABBR2, GABPA, GABPB1, GABPB2, GABRA1, GABRA4, GABRA5, GABRA6, GABRB1, GABRB3, GABRG3, GABRP, GABRR2, GAD1, GAD2, GADD45B, GADL1, GAK, GAL, GAL3ST1, GALC, GALE, GALK1, GALK2, GALM,
GALNS, GALNT1, GALNT10, GALNT11, GALNT12, GALNT13, GALNT14, GALNT16, GALNT17, GALNT18, GALNT2, GALNT3, GALNT6, GALNT8, GALNT9, GALNTL5, GALT, GAMT, GANAB, GANC, GAPDH, GAPVD1, GAR1, GAREM1, GAREM2,
GARIN1B, GARIN2, GARIN5A, GARNL3, GARRE1, GARS1, GART, GAS1, GAS2, GAS7, GATA2, GATA3, GATA4, GATA6, GATAD2A, GATAD2B, GATC, GATD1, GATM, GBA1, GBA2, GBGT1, GBX1, GBX2, GC,
GCA, GCAT, GCC1, GCC2, GCFC2, GCGR, GCH1, GCHFR, GCK, GCKR, GCLC, GCLM, GCM1, GCM2, GCN1, GCNT1, GCNT2, GCNT3, GCSAML, GCSH, GDA, GDAP1, GDAP1L1, GDAP2, GDE1,
GDF15, GDF5-AS1, GDF9, GDI1, GDI2, GDNF, GDPD1, GDPD4, GDPD5, GDPGP1, GEM, GEMIN2, GEMIN4, GEMIN5, GEMIN6, GEMIN7, GEMIN8, GEN1, GET1, GET3, GET4, GFAP, GFI1, GFI1B, GFM1,
GFM2, GFOD1, GFOD2, GFPT1, GFPT2, GFRA1, GFRA2, GFUS, GFY, GGA1, GGA2, GGA3, GGACT, GGCT, GGCX, GGH, GGN, GGNBP2, GGPS1, GGT1, GGT2P, GGT5, GGT7, GGTLC2, GH2,
GHDC, GHITM, GHR, GHRH, GHRHR, GHRL, GID8, GIGYF2, GIMAP5, GIMAP7, GIN1, GINS1, GINS2, GINS3, GIP, GIPC1, GIPC2, GIPR, GIT2, GJA5, GJB2, GJB3, GJB6, GJB7, GJC1,
GJC3, GJD2, GJD3, GK, GK2, GK5, GKAP1, GKN2, GLB1, GLB1L, GLB1L2, GLB1L3, GLCCI1, GLCE, GLDC, GLDN, GLE1, GLG1, GLI1, GLI2, GLI3, GLI4, GLIPR1, GLIPR1L1, GLIPR1L2,
GLIPR2, GLIS1, GLIS3, GLMP, GLO1, GLOD4, GLP2R, GLRA1, GLRX, GLRX2, GLRX5, GLS, GLS2, GLT1D1, GLT8D1, GLT8D2, GLTP, GLTPD2, GLUD1, GLUL, GLYATL1, GLYCTK, GLYR1, GM2A, GMDS,
GMFB, GMIP, GML, GMNC, GMNN, GMPPA, GMPR, GMPR2, GMPS, GNA11, GNA12, GNA13, GNA14, GNA15, GNAI1, GNAI2, GNAI3, GNAL, GNAO1, GNAQ, GNAS, GNAT1, GNAT2, GNAZ, GNB1,
GNB1L, GNB2, GNB3, GNB4, GNB5, GNE, GNG10, GNG12, GNG2, GNG3, GNG4, GNG5, GNG7, GNGT1, GNL1, GNL2, GNL3, GNPAT, GNPDA1, GNPDA2, GNPNAT1, GNPTG, GNRH2, GNS, GOLGA1,
GOLGA2, GOLGA3, GOLGA4, GOLGA5, GOLGA6A, GOLGA6L7, GOLGA6L9, GOLGA7, GOLGA7B, GOLGA8A, GOLGA8B, GOLGB1, GOLIM4, GOLM1, GOLM2, GOLPH3, GOLPH3L, GOLT1B, GON4L, GON7, GOPC, GORAB, GOSR1, GOSR2, GOT1,
GOT1L1, GP2, GP6, GPA33, GPAA1, GPALPP1, GPAM, GPANK1, GPAT4, GPATCH1, GPATCH11, GPATCH2, GPATCH2L, GPATCH4, GPATCH8, GPBP1, GPC1, GPC2, GPC4, GPCPD1, GPD1, GPD2, GPER1, GPHB5, GPHN,
GPHRA, GPI, GPLD1, GPM6A, GPN1, GPN2, GPN3, GPNMB, GPR107, GPR132, GPR135, GPR137, GPR137B, GPR137C, GPR146, GPR150, GPR156, GPR157, GPR158, GPR15LG, GPR160, GPR161, GPR162, GPR176, GPR180,
GPR19, GPR21, GPR25, GPR27, GPR33, GPR35, GPR39, GPR42, GPR75, GPR78, GPR83, GPR85, GPRC5A, GPRC5B, GPRC5C, GPRIN1, GPRIN2, GPS1, GPS2, GPSM1, GPSM3, GPT2, GPX2, GPX3, GPX4,
GPX5, GRAMD1A, GRAMD1B, GRAMD1C, GRAMD2A, GRAMD2B, GRAP2, GRB10, GRB14, GRB2, GRB7, GREB1, GREB1L, GREM2, GRHL1, GRHL2, GRHL3, GRHPR, GRIA1, GRIA4, GRID2, GRID2IP, GRIFIN, GRIK4, GRIN1,
GRIN2A, GRIN2B, GRIN2C, GRIN3A, GRIN3B, GRIP1, GRIP2, GRIPAP1, GRK1, GRK2, GRK3, GRK4, GRK6, GRK7, GRM1, GRM3, GRM4, GRM6, GRM7, GRM8, GRN, GRPEL1, GRPEL2, GRSF1, GSAP,
GSDMA, GSDME, GSE1, GSG1L, GSG1L2, GSK3A, GSK3B, GSKIP, GSN, GSPT1, GSR, GSS, GSTA4, GSTCD, GSTK1, GSTM2, GSTM3, GSTM4, GSTM5, GSTO1, GSTO2, GSTP1, GSTZ1, GSX1, GTF2A1,
GTF2A1L, GTF2A2, GTF2B, GTF2E2, GTF2F2, GTF2H1, GTF2H3, GTF2H4, GTF2H5, GTF2I, GTF2IRD1, GTF2IRD2, GTF2IRD2B, GTF3A, GTF3C1, GTF3C2, GTF3C3, GTF3C4, GTF3C5, GTF3C6, GTPBP1, GTPBP10, GTPBP2, GTPBP3, GTPBP4,
GTPBP6, GTPBP8, GTSE1, GTSF1, GUCA1B, GUCA2B, GUCD1, GUCY1A2, GUF1, GUK1, GULP1, GUSB, GVQW3, GXYLT1, GYG1, GYG2, GYS1, GZF1, GZMM, H1-1, H1-10, H1-6, H1-8, H2AC11, H2AC12,
H2AC14, H2AC20, H2AC21, H2AC25, H2AC4, H2AC6, H2AC7, H2AJ, H2AZ1, H2AZ2, H2BC1, H2BC11, H2BC12, H2BC15, H2BC17, H2BC18, H2BC21, H2BC26, H2BC3, H2BC4, H3-3A, H3-5, H3C1, H4C1, H6PD,
HAAO, HABP2, HABP4, HACD1, HACD2, HACD4, HACE1, HACL1, HADH, HADHA, HADHB, HAGH, HAGHL, HAL, HAND2, HAP1, HAPLN1, HAPLN4, HAPSTR1, HARBI1, HARS1, HARS2, HAS1, HAS2, HAS3,
HASPIN, HAUS1, HAUS2, HAUS3, HAUS5, HAUS7, HAUS8, HAVCR1, HAX1, HBEGF, HBM, HBP1, HBS1L, HCAR1, HCAR2, HCFC2, HCK, HCLS1, HCN1, HCN3, HCN4, HCRT, HCRTR1, HDAC1, HDAC10,
HDAC11, HDAC2, HDAC3, HDAC4, HDAC5, HDAC7, HDAC9, HDDC2, HDGF, HDGFL2, HDGFL3, HDHD2, HDHD3, HDHD5, HDIP1, HDLBP, HEATR1, HEATR3, HEATR4, HEATR5A, HEATR5B, HEBP1, HEBP2, HECA, HECTD1,
HECTD2, HECTD4, HECW1, HECW2, HEG1, HELB, HELLS, HELQ, HELZ, HELZ2, HEMK1, HEMK2, HENMT1, HEPACAM, HEPHL1, HERC1, HERC2, HERC3, HERC4, HERC5, HERC6, HERPUD1, HES2, HES6, HESX1,
HEXA, HEXB, HEXD, HEXIM2, HEY1, HEY2, HEYL, HFE, HFM1, HGD, HGFAC, HGH1, HGS, HGSNAT, HHAT, HHATL, HHEX, HHIP, HHIPL2, HIBADH, HIBCH, HIC2, HID1, HIF1A, HIF1AN,
HIF3A, HIGD1A, HIGD1B, HIGD2A, HIGD2B, HIKESHI, HILPDA, HINFP, HINT1, HINT2, HIP1R, HIPK1, HIPK2, HIPK3, HIRA, HIVEP1, HIVEP2, HIVEP3, HJURP, HJV, HK1, HK2, HK3, HLA-A, HLA-B,
HLA-DMA, HLA-DMB, HLA-DOA, HLA-DPA1, HLA-DPB1, HLA-DQB2, HLA-DRA, HLA-DRB1, HLA-F, HLCS, HLF, HLTF, HLX, HM13, HMBOX1, HMBS, HMCES, HMCN1, HMG20A, HMG20B, HMGA1, HMGA2, HMGB1, HMGB3, HMGCL,
HMGCLL1, HMGCS1, HMGN1, HMGN2, HMGN4, HMGXB3, HMHB1, HMMR, HMOX2, HMX3, HNF1A, HNF1B, HNF4A, HNF4G, HNRNPA1, HNRNPA2B1, HNRNPC, HNRNPD, HNRNPDL, HNRNPF, HNRNPH1, HNRNPH3, HNRNPK, HNRNPL, HNRNPLL,
HNRNPM, HNRNPU, HNRNPUL1, HNRNPUL2, HNRNPUL2-BSCL2, HOGA1, HOMER1, HOMER2, HOMER3, HOOK1, HOOK2, HOOK3, HORMAD1, HORMAD2, HOXA11, HOXA13, HOXA2, HOXA3, HOXA4, HOXA5, HOXA6, HOXA7, HOXB2, HOXB3, HOXB4,
HOXB6, HOXB7, HOXB8, HOXC10, HOXC12, HOXC4, HOXC6, HOXC9, HOXD11, HOXD12, HOXD13, HOXD3, HOXD8, HOXD9, HP1BP3, HPCA, HPCAL1, HPCAL4, HPD, HPDL, HPGD, HPN, HPS1, HPS4, HPS5,
HPSE, HPSE2, HR, HRAS, HRCT1, HRG, HRH1, HRH2, HRK, HS1BP3, HS2ST1, HS3ST1, HS3ST3A1, HS6ST1, HS6ST3, HSBP1, HSCB, HSD11B1L, HSD11B2, HSD17B12, HSD17B14, HSD17B2, HSD17B3, HSD17B4, HSD17B6,
HSD17B7, HSDL1, HSDL2, HSF1, HSF2BP, HSF4, HSF5, HSP90AA1, HSP90AB1, HSP90B1, HSPA12A, HSPA13, HSPA14, HSPA1L, HSPA2, HSPA4, HSPA4L, HSPA5, HSPA6, HSPA8, HSPA9, HSPB1, HSPB2, HSPB2-C11orf52, HSPB6,
HSPB7, HSPB8, HSPBAP1, HSPBP1, HSPD1, HSPE1, HSPE1-MOB4, HSPG2, HTATIP2, HTD2, HTR1D, HTR1E, HTR2A, HTR3A, HTR3C, HTR3D, HTR3E, HTR5A, HTR6, HTR7, HTRA1, HTRA2, HTT, HUNK, HUS1,
HVCN1, HYAL1, HYAL4, HYCC1, HYCC2, HYDIN, HYI, HYKK, HYLS1, HYOU1, HYPK, IAH1, IARS1, ICA1, ICA1L, ICAM1, ICE1, ICE2, ICMT, ID2, ID3, IDH1, IDH2, IDH3A, IDH3B,
IDI1, IDI2, IDNK, IDUA, IER2, IER5, IFFO1, IFFO2, IFI16, IFI27, IFI27L1, IFI27L2, IFI30, IFI35, IFIT1, IFIT3, IFITM1, IFNAR1, IFNGR2, IFNL1, IFNLR1, IFRD1, IFT122, IFT140, IFT172,
IFT20, IFT25, IFT27, IFT38, IFT43, IFT46, IFT52, IFT54, IFT56, IFT57, IFT70A, IFT70B, IFT74, IFT80, IFT81, IFTAP, IGBP1, IGDCC3, IGDCC4, IGF1R, IGF2, IGF2BP1, IGF2BP2, IGF2BP3, IGF2R,
IGFBP1, IGFBP2, IGFBP3, IGFBP4, IGFBP5, IGFBP6, IGFBP7, IGFBPL1, IGFL2, IGFL4, IGFLR1, IGFN1, IGHA2, IGHD, IGHJ3, IGHJ4, IGHJ5, IGHMBP2, IGHV1-18, IGHV1-2, IGHV1-3, IGHV1-58, IGHV1OR15-9, IGHV2-26, IGHV3-16,
IGHV3-23, IGHV3-35, IGHV3-72, IGKC, IGKV1-12, IGKV1-5, IGKV3-20, IGKV3D-20, IGLJ1, IGLJ2, IGLJ5, IGLL1, IGLV2-14, IGLV2-18, IGLV2-23, IGLV2-33, IGLV3-1, IGLV3-21, IGLV3-22, IGLV4-60, IGLV5-45, IGLV6-57, IGSF10, IGSF11, IGSF22,
IGSF3, IGSF5, IGSF8, IGSF9, IGSF9B, IK, IKBIP, IKBKB, IKBKE, IKZF1, IKZF2, IKZF3, IKZF4, IL10, IL10RA, IL10RB, IL11, IL11RA, IL12A, IL12B, IL12RB2, IL13, IL13RA1, IL15, IL16,
IL17B, IL17D, IL17RA, IL17RB, IL17RC, IL17RD, IL17RE, IL18, IL18BP, IL18R1, IL19, IL1B, IL1R1, IL1R2, IL1RAP, IL1RN, IL20, IL20RB, IL23A, IL25, IL2RA, IL32, IL34, IL36R, IL36RN,
IL40, IL4I1, IL4R, IL5, IL5RA, IL6, IL6R, IL6ST, IL7, IL7R, IL9, ILDR1, ILDR2, ILF2, ILF3, ILK, ILKAP, ILRUN, IMMP1L, IMMP2L, IMMT, IMP3, IMP4, IMPA1, IMPA2,
IMPACT, IMPDH1, IMPDH2, IMPG1, INA, INAFM1, INAFM2, INAVA, INCA1, INF2, ING1, ING2, ING5, INHA, INHBA, INHBE, INIP, INKA1, INKA2, INMT, INMT-MINDY4, INO80, INO80B, INO80B-WBP1, INO80C,
INPP1, INPP4A, INPP4B, INPP5A, INPP5B, INPP5D, INPP5F, INPP5K, INPPL1, INSC, INSIG1, INSIG2, INSL6, INSM2, INSR, INSRR, INSYN1, INSYN2A, INTS10, INTS11, INTS12, INTS13, INTS14, INTS15, INTS2,
INTS3, INTS4, INTS6, INTS6L, INTS7, INTS8, INTS9, INTU, INVS, IP6K1, IP6K2, IPCEF1, IPMK, IPO11, IPO13, IPO4, IPO5, IPO8, IPO9, IPPK, IQANK1, IQCB1, IQCC, IQCE, IQCF1,
IQCF3, IQCF5, IQCH, IQCK, IQGAP1, IQGAP2, IQGAP3, IQSEC1, IQSEC2, IQSEC3, IQUB, IRAG1, IRAG2, IRAK1, IRAK1BP1, IRAK4, IREB2, IRF1, IRF2BP2, IRF4, IRF5, IRF6, IRF8, IRF9, IRGC,
IRGM, IRS1, IRS2, ISCA1, ISCA2, ISG20, ISG20L2, ISL1, ISL2, ISLR2, ISM2, ISOC1, IST1, ISY1, ISYNA1, ITCH, ITFG2, ITGA1, ITGA10, ITGA11, ITGA2B, ITGA3, ITGA4, ITGA5, ITGA7,
ITGA9, ITGAD, ITGAE, ITGAL, ITGAM, ITGAV, ITGB1, ITGB1BP1, ITGB2, ITGB3, ITGB3BP, ITGB4, ITGB5, ITGB7, ITGB8, ITGBL1, ITIH1, ITIH5, ITK, ITLN1, ITLN2, ITM2A, ITM2B, ITM2C, ITPA,
ITPK1, ITPKC, ITPR1, ITPR2, ITPR3, ITPRID1, ITPRID2, ITPRIP, ITPRIPL1, ITPRIPL2, ITSN1, ITSN2, IVD, IVNS1ABP, IWS1, IZUMO1, IZUMO1R, IZUMO2, IZUMO4, JADE1, JADE2, JAG1, JAGN1, JAK3, JAKMIP1,
JAKMIP2, JAM2, JAM3, JARID2, JAZF1, JDP2, JHY, JKAMP, JMJD1C, JMJD6, JMJD7, JMY, JOSD1, JPH1, JPH3, JRK, JRKL, JSRP1, JTB, JUNB, JUP, KALRN, KANK1, KANK3, KANSL1,
KANSL1L, KANSL2, KANSL3, KARS1, KASH5, KAT2A, KAT2B, KAT5, KAT6A, KAT6B, KAT7, KATNA1, KATNAL1, KATNAL2, KATNB1, KATNBL1, KATNIP, KAZALD1, KAZN, KBTBD11, KBTBD12, KBTBD2, KBTBD3, KBTBD4, KCMF1,
KCNA2, KCNA4, KCNA6, KCNA7, KCNAB1, KCNAB2, KCNAB3, KCNB1, KCNB2, KCNC1, KCNC2, KCNC3, KCNC4, KCND1, KCND2, KCND3, KCNE2, KCNE3, KCNG1, KCNG2, KCNG3, KCNG4, KCNH1, KCNH2, KCNH3,
KCNH4, KCNH5, KCNH7, KCNIP1, KCNIP2, KCNIP3, KCNIP4, KCNJ10, KCNJ11, KCNJ12, KCNJ15, KCNJ18, KCNJ2, KCNJ4, KCNJ6, KCNK1, KCNK10, KCNK12, KCNK13, KCNK15, KCNK16, KCNK18, KCNK2, KCNK3, KCNK4,
KCNK9, KCNMB3, KCNMB4, KCNN1, KCNN2, KCNN3, KCNN4, KCNQ2, KCNQ4, KCNS1, KCNS2, KCNS3, KCNT1, KCNT2, KCNV1, KCP, KCTD1, KCTD10, KCTD11, KCTD12, KCTD13, KCTD14, KCTD15, KCTD16, KCTD17,
KCTD18, KCTD19, KCTD2, KCTD21, KCTD3, KCTD4, KCTD5, KCTD6, KCTD7, KCTD8, KCTD9, KDELR1, KDELR2, KDELR3, KDF1, KDM1A, KDM1B, KDM2A, KDM2B, KDM3A, KDM3B, KDM4A, KDM4B, KDM4C, KDM4D,
KDM4E, KDM5A, KDM5B, KDM5C, KDM6A, KDM6B, KDM7A, KDM8, KDSR, KEAP1, KEL, KGD4, KHDC4, KHDRBS1, KHDRBS3, KHK, KHSRP, KIAA0040, KIAA0232, KIAA0319, KIAA0319L, KIAA0513, KIAA0586, KIAA0753, KIAA0825,
KIAA1143, KIAA1191, KIAA1217, KIAA1328, KIAA1549, KIAA1549L, KIAA1586, KIAA1614, KIAA1671, KIAA1755, KIAA1958, KICS2, KIDINS220, KIF11, KIF12, KIF13A, KIF15, KIF16B, KIF17, KIF18A, KIF18B, KIF19, KIF1A, KIF1B, KIF1C,
KIF20A, KIF20B, KIF21A, KIF21B, KIF22, KIF23, KIF25, KIF26A, KIF26B, KIF27, KIF2A, KIF2B, KIF2C, KIF3A, KIF3B, KIF3C, KIF4B, KIF5A, KIF5B, KIF5C, KIF6, KIF7, KIF9, KIFAP3, KIFC2,
KIFC3, KIN, KIR2DL4, KIR3DL1, KIR3DL2, KIR3DX1, KIRREL1, KIRREL2, KIRREL3, KISS1, KISS1R, KITLG, KIZ, KLB, KLC1, KLC2, KLC3, KLC4, KLF1, KLF10, KLF13, KLF14, KLF15, KLF17, KLF4,
KLF5, KLF6, KLF7, KLHDC1, KLHDC10, KLHDC2, KLHDC3, KLHDC4, KLHDC8A, KLHDC8B, KLHDC9, KLHL10, KLHL12, KLHL13, KLHL17, KLHL18, KLHL2, KLHL20, KLHL21, KLHL22, KLHL23, KLHL24, KLHL25, KLHL26, KLHL28,
KLHL29, KLHL3, KLHL31, KLHL32, KLHL35, KLHL36, KLHL42, KLHL7, KLHL8, KLK10, KLK12, KLK13, KLK2, KLK6, KLK7, KLK8, KLLN, KLRC1, KLRD1, KLRG1, KMO, KMT2A, KMT2B, KMT2C, KMT2D,
KMT2E, KMT5A, KMT5B, KMT5C, KNDC1, KNL1, KNOP1, KNSTRN, KNTC1, KPNA1, KPNA2, KPNA4, KPNA5, KPNA6, KPNA7, KPNB1, KPRP, KRABD1, KRABD2, KRABD3, KRABD4, KRABD5, KRAS, KRCC1, KREMEN1,
KRI1, KRIT1, KRR1, KRT13, KRT14, KRT15, KRT18, KRT2, KRT20, KRT222, KRT23, KRT24, KRT3, KRT33B, KRT38, KRT4, KRT5, KRT6A, KRT6B, KRT7, KRT73, KRT75, KRT76, KRT78, KRT79,
KRT8, KRT80, KRT81, KRT83, KRT85, KRT86, KRT9, KRTAP1-4, KRTAP10-10, KRTAP10-2, KRTAP10-3, KRTAP12-1, KRTAP12-4, KRTAP17-1, KRTAP19-1, KRTAP19-2, KRTAP19-3, KRTAP19-4, KRTAP19-7, KRTAP19-8, KRTAP2-1, KRTAP2-3, KRTAP2-4, KRTAP20-2, KRTAP20-4,
KRTAP29-1, KRTAP4-1, KRTAP4-11, KRTAP4-3, KRTAP4-8, KRTAP5-10, KRTAP5-11, KRTAP5-2, KRTAP5-8, KRTAP6-2, KRTAP8-1, KRTAP9-1, KRTAP9-6, KRTAP9-9, KRTCAP2, KRTCAP3, KRTDAP, KSR1, KSR2, KTN1, KXD1, KYAT1, L2HGDH, L3HYPDH, L3MBTL1,
L3MBTL2, L3MBTL3, L3MBTL4, LACC1, LACRT, LACTB, LACTB2, LAD1, LAIR1, LAIR2, LAMA1, LAMA2, LAMA3, LAMA4, LAMA5, LAMB1, LAMB3, LAMB4, LAMC1, LAMC2, LAMC3, LAMP1, LAMP3, LAMTOR1, LAMTOR2,
LAMTOR5, LANCL1, LANCL2, LAP3, LAPTM4A, LAPTM4B, LAPTM5, LARGE2, LARP1, LARP4, LARP4B, LARS1, LARS2, LAS1L, LASP1, LAT2, LATS1, LATS2, LBH, LBHD1, LBHD2, LBR, LCA5, LCA5L, LCE1B,
LCE1C, LCE1D, LCE1E, LCE1F, LCE2A, LCE2B, LCE2C, LCE2D, LCE3A, LCE3D, LCE3E, LCE4A, LCE6A, LCK, LCMT1, LCN1, LCN6, LCN9, LCOR, LCORL, LCP1, LCP2, LDB1, LDB2, LDB3,
LDHA, LDHAL6B, LDHB, LDHC, LDHD, LDLR, LDLRAD1, LDLRAD3, LDLRAD4, LDLRAP1, LEF1, LEFTY1, LEKR1, LEMD1, LEMD2, LEMD3, LENEP, LENG1, LENG8, LEO1, LEPR, LEPROT, LEPROTL1, LETM1, LETM2,
LETMD1, LFNG, LGALS1, LGALS12, LGALS13, LGALS3, LGALS3BP, LGALS4, LGALS7, LGALS8, LGALS9, LGALSL, LGI1, LGI3, LGI4, LGMN, LGR4, LGR5, LGR6, LHFPL2, LHFPL4, LHFPL5, LHFPL6, LHFPL7, LHPP,
LHX1, LHX2, LHX4, LHX5, LHX6, LHX8, LHX9, LIAS, LIFR, LIG1, LIG3, LILRA1, LILRA2, LILRB1, LILRB2, LILRB3, LILRB4, LIM2, LIMA1, LIMCH1, LIMD1, LIMD2, LIME1, LIMK1, LIMK2,
LIMS1, LIMS2, LIN28B, LIN37, LIN52, LIN54, LIN7A, LIN7B, LIN7C, LIN9, LINC02693, LINC02694, LINC02881, LINC02898, LINC02914, LINC02961, LINC03040, LINC03041, LINC03042, LINGO1, LINGO3, LINGO4, LINS1, LIPA, LIPC,
LIPE, LIPG, LIPH, LIPT1, LIPT2, LITAF, LIX1, LIX1L, LKAAEAR1, LLGL2, LLPH, LMAN1L, LMAN2L, LMBR1, LMBR1L, LMBRD1, LMBRD2, LMCD1, LMF1, LMF2, LMLN, LMNA, LMNB1, LMNB2, LMNTD2,
LMO1, LMO2, LMO3, LMO4, LMO7, LMOD1, LMOD2, LMTK2, LMTK3, LNPEP, LNPK, LNX1, LNX2, LOC100505841, LOC102724159, LOC400499, LOC440313, LOC441493, LOC730098, LONP1, LONP2, LONRF1, LONRF2, LORICRIN, LOX,
LOXHD1, LOXL1, LOXL2, LOXL3, LOXL4, LPAR1, LPAR3, LPAR6, LPCAT2, LPCAT4, LPGAT1, LPIN1, LPIN2, LPIN3, LPL, LPO, LPP, LPXN, LRATD1, LRATD2, LRBA, LRCH1, LRCH3, LRCH4, LRFN1,
LRFN5, LRIG1, LRIG2, LRIG3, LRIT1, LRMDA, LRP1, LRP11, LRP12, LRP2BP, LRP3, LRP4, LRP5, LRP5L, LRP8, LRPAP1, LRPPRC, LRR1, LRRC10B, LRRC14, LRRC20, LRRC23, LRRC24, LRRC27, LRRC28,
LRRC32, LRRC37A3, LRRC37B, LRRC38, LRRC4, LRRC40, LRRC41, LRRC42, LRRC43, LRRC45, LRRC46, LRRC47, LRRC49, LRRC4C, LRRC52, LRRC56, LRRC59, LRRC61, LRRC63, LRRC71, LRRC72, LRRC73, LRRC74A, LRRC74B, LRRC75A,
LRRC8A, LRRC8B, LRRC8C, LRRC8D, LRRC8E, LRRC9, LRRCC1, LRRD1, LRRFIP1, LRRIQ1, LRRIQ3, LRRK1, LRRK2, LRRN2, LRRN4, LRRN4CL, LRRTM1, LRRTM3, LRSAM1, LRTM2, LRTOMT, LRWD1, LSAMP, LSG1, LSM1,
LSM11, LSM12, LSM14A, LSM14B, LSM2, LSM3, LSM5, LSMEM1, LSP1, LSR, LSS, LST1, LTA, LTAP1, LTB, LTB4R2, LTBP1, LTBP2, LTBP3, LTBP4, LTBR, LTK, LTN1, LTO1, LTV1,
LUC7L, LUC7L2, LUC7L3, LUM, LURAP1, LUZP1, LUZP2, LY6E, LY6G5C, LY6G6D, LY6G6E, LY6K, LY75, LY86, LY96, LYAR, LYLDT1, LYN, LYPD3, LYPD5, LYPD6B, LYPLA1, LYPLA2, LYRM1, LYRM4,
LYRM7, LYRM9, LYSET, LYSMD1, LYSMD2, LYSMD3, LYSMD4, LYST, LZIC, LZTFL1, LZTR1, LZTS1, LZTS2, LZTS3, M1AP, M6PR, MACF1, MACIR, MACO1, MACROD1, MACROD2, MACROH2A1, MACROH2A2, MAD1L1, MAD2L1,
MAD2L1BP, MAD2L2, MADCAM1, MADD, MAEA, MAEL, MAF, MAF1, MAFA, MAFF, MAFG, MAG, MAGED1, MAGI1, MAGI2, MAGI3, MAGOH, MAGOHB, MAIP1, MAJIN, MAK16, MAL, MAL2, MALSU1, MALT1,
MAML1, MAML3, MAMSTR, MAN1A1, MAN1A2, MAN1B1, MAN1C1, MAN2A1, MAN2A2, MAN2B1, MAN2B2, MAN2C1, MANEAL, MANSC1, MAP10, MAP1A, MAP1B, MAP1LC3A, MAP1LC3B, MAP1LC3B2, MAP1LC3C, MAP1S, MAP2, MAP2K1, MAP2K2,
MAP2K3, MAP2K4, MAP2K5, MAP2K6, MAP2K7, MAP3K1, MAP3K10, MAP3K11, MAP3K12, MAP3K13, MAP3K2, MAP3K20, MAP3K21, MAP3K3, MAP3K4, MAP3K5, MAP3K7, MAP3K7CL, MAP3K8, MAP3K9, MAP4, MAP4K1, MAP4K2, MAP4K3, MAP4K4,
MAP4K5, MAP6, MAP6D1, MAP7, MAP7D1, MAPDA, MAPK1, MAPK10, MAPK11, MAPK13, MAPK14, MAPK15, MAPK1IP1L, MAPK3, MAPK6, MAPK7, MAPK8, MAPK8IP2, MAPK8IP3, MAPK9, MAPKAP1, MAPKAPK2, MAPKAPK5, MAPKBP1, MAPRE1,
MAPRE2, MAPRE3, MAPT, MARCHF10, MARCHF11, MARCHF2, MARCHF3, MARCHF4, MARCHF5, MARCHF6, MARCHF7, MARCHF8, MARCHF9, MARCKS, MARCKSL1, MARCOL, MARF1, MARK1, MARK2, MARK3, MARK4, MARS1, MARVELD2, MARVELD3, MASP1,
MASP2, MAST1, MAST2, MAST4, MASTL, MAT1A, MATCAP1, MATCAP2, MATK, MATN2, MATN3, MATN4, MATR3, MAU2, MAVS, MAX, MAZ, MB, MB21D2, MBD1, MBD3, MBD3L1, MBD4, MBD5, MBD6,
MBIP, MBLAC1, MBNL1, MBNL3, MBOAT1, MBOAT2, MBOAT7, MBP, MBTD1, MBTPS1, MC1R, MC5R, MCAM, MCAT, MCC, MCCC1, MCCC2, MCEE, MCEMP1, MCF2L, MCF2L2, MCFD2, MCHR1, MCHR2, MCIDAS,
MCL1, MCM10, MCM2, MCM3AP, MCM4, MCM5, MCM6, MCM8, MCM9, MCMBP, MCMDC2, MCOLN1, MCOLN2, MCOLN3, MCPH1, MCRIP1, MCRIP2, MCRS1, MCTP1, MCTP2, MCU, MCUB, MCUR1, MDC1, MDFIC,
MDGA1, MDGA2, MDH1, MDH1B, MDH2, MDK, MDM2, MDM4, MDN1, MDP1, MDS2, ME2, ME3, MEA1, MEAF6, MEAK7, MECOM, MECP2, MECR, MED1, MED10, MED12L, MED13, MED13L, MED15,
MED17, MED18, MED19, MED20, MED21, MED22, MED23, MED24, MED26, MED27, MED28, MED30, MED31, MED4, MED6, MED8, MEF2A, MEF2C, MEF2D, MEFV, MEGF10, MEGF11, MEGF8, MEGF9, MEI1,
MEIG1, MEIKIN, MEIOB, MEIOC, MEIOSIN, MEIS1, MEIS2, MELK, MELTF, MEMO1, MEOX2, MEPCE, MERTK, MESD, MESP1, MESP2, MEST, MET, METAP1, METAP1D, METAP2, METRN, METTL1, METTL13, METTL14,
METTL15, METTL16, METTL17, METTL18, METTL22, METTL23, METTL25, METTL25B, METTL27, METTL2A, METTL2B, METTL3, METTL4, METTL5, METTL6, METTL8, METTL9, MEX3B, MEX3D, MFAP1, MFAP2, MFAP3, MFAP3L, MFAP4, MFF,
MFGE8, MFN1, MFN2, MFSD1, MFSD11, MFSD12, MFSD2B, MFSD6, MGA, MGAM, MGAM2, MGAT1, MGAT2, MGAT4A, MGAT4C, MGAT4D, MGAT5, MGAT5B, MGLL, MGME1, MGMT, MGRN1, MGST1, MGST2, MGST3,
MIA2, MIA3, MIB1, MIB2, MICAL1, MICAL2, MICAL3, MICALL1, MICALL2, MICB, MICOS13, MICU1, MICU2, MICU3, MIDEAS, MIDN, MIEF1, MIEF2, MIER1, MIER2, MIER3, MIF, MIF4GD, MIGA1, MIGA2,
MILR1, MIMS1, MIMS2, MINDY1, MINDY2, MINDY4, MINDY4B, MINK1, MIOS, MIP, MIPEP, MIPOL1, MIR9-1HG, MIS12, MIS18BP1, MISFA, MITD1, MITF, MIX23, MIXL1, MKI67, MKKS, MKLN1, MKNK1, MKRN1,
MKRN2, MKRN3, MKS1, MKX, MLC1, MLEC, MLF1, MLF2, MLH1, MLH3, MLKL, MLLT10, MLLT11, MLLT6, MLN, MLNR, MLPH, MLX, MLXIP, MLXIPL, MLYCD, MMAA, MMAB, MMACHC, MMADHC,
MME, MMEL1, MMP11, MMP14, MMP15, MMP19, MMP2, MMP20, MMP24, MMP24OS, MMP25, MMP3, MMP7, MMP8, MMP9, MMRN2, MMS19, MMS22L, MMUT, MN1, MNAT1, MND1, MNDA, MNMIP1, MNS1,
MNT, MNX1, MOAP1, MOB1A, MOB2, MOB3A, MOB3C, MOB4, MOCS1, MOCS2, MOCS3, MOG, MOGAT2, MOGS, MOK, MON1A, MON1B, MON2, MORC1, MORC2, MORC3, MORF4L1, MORN1, MORN4, MORN5
